Gene set: gene silencing by mirna
Species: Homo sapiens
Database: Harmonizome dataset GO Biological Process Annotations 2015
Description: Downregulation of gene expression through the action of microRNAs (miRNAs), endogenous 21-24 nucleotide small RNAs processed from stem-loop RNA precursors (pre-miRNAs). Once incorporated into a RNA-induced silencing complex (RISC), miRNAs can downregulate gene expression by either of two posttranscriptional mechanisms: mRNA cleavage or translational repression. (Gene Ontology, GO_0035195)
Link: http://amigo.geneontology.org/amigo/term/GO:0035195
Set type: biological process

Genes (9):
CNOT6 LIMD1 CNOT8 AJUBA CNOT1 WTIP CNOT7 TNRC6A TNRC6C
